Organism: Arabidopsis thaliana
Source: Gene Ontology annotations
Aspect: molecular function
Evidence codes: IDA direct assay

Genes annotated directly (2):
- AT5G05880 (UDP-Glycosyltransferase superfamily protein): enables, IDA PMID:26116607
- AT5G05890 (UDP-Glycosyltransferase superfamily protein): enables, IDA PMID:26116607

GO term: nicotinate-N-glucosyltransferase activity
Catalysis of the reaction: nicotinate + UDP-D-glucose = N-(beta-D-glucosyl)nicotinate + UDP.
Identifier: GO:0050139
Parent terms: is a UDP-glucosyltransferase activity
